late endosome
Dictyostelium discoideum, Gene Ontology annotations

A prelysosomal endocytic organelle differentiated from early endosomes by lower lumenal pH and different protein composition. Late endosomes are more spherical than early endosomes and are mostly juxtanuclear, being concentrated near the microtubule organizing center.

Identifier: GO:0005770
Synonyms: prevacuolar compartment
Parent terms: is a endosome
Child terms with annotated genes: multivesicular body (9); late endosome membrane (16); Mon1-Ccz1 complex (2)
Aspect: cellular component
Evidence codes: IBA biological aspect of ancestor; IDA direct assay; IEA electronic annotation; ISS sequence or structural similarity

Genes annotated directly (11):
- DDB_G0272192 (hypothetical protein): part of, IDA PMID:32087303
- DDB_G0289943 (armadillo-like helical domain-containing protein): colocalizes with, IBA
- fam45 (FAM45 family protein): is active in, IBA | located in, ISS; IEA
- gxcB (RhoGEF domain-containing protein): colocalizes with, IDA PMID:16781009 | located in, IEA
- mapbpip (hypothetical protein): located in, ISS
- p80 (endosomal membrane protein): located in, IDA PMID:11831389
- rab7B (Rab GTPase): is active in, IBA | located in, IEA
- vacA (prohibitin domain-containing protein): part of, IDA PMID:14561408
- vps41 (7-fold repeat in clathrin and VPS proteins repeat-containing protein): is active in, IBA | located in, IEA
- vps46 (SNF7 family protein): located in, ISS
- vps55 (vacuolar protein sorting 55 family protein): located in, ISS

Genes annotated directly: is active in, IBA (29):
- DDB_G0286699 (hypothetical protein)
- DDB_G0279059 (mannose-6-phosphate receptor domain-containing protein)
- rab7A (Rab GTPase)
- cpras2 (Ras GTPase domain-containing protein)
- rabN2 (Rab GTPase)
- vps35 (vacuolar sorting protein 35)
- DDB_G0283229 (hypothetical protein)
- DDB_G0284213 (hypothetical protein)
- DDB_G0279493 (hypothetical protein)
- rabK3 (Rab GTPase domain-containing protein)
- DDB_G0276227 (ADP-ribosylation factor-related)
- rabN1 (Rab GTPase)
- DDB_G0270428 (hypothetical protein)
- vps15 (VPS15 family protein kinase)
- DDB_G0284763 (hypothetical protein)
- mrrA (transmembrane protein)
- rabP (Rab GTPase)
- vps8 (RING zinc finger-containing protein)
- DDB_G0292506 (hypothetical protein)
- lvsG (BEACH domain-containing protein)
- DDB_G0292610 (hypothetical protein)
- DDB_G0294571 (Rab GTPase)
- DDB_G0274261 (hypothetical protein)
- rabL (GTP binding protein RARE7L)
- rabM (Rab GTPase)
- rabK1 (Rab GTPase)
- rabK2 (Rab GTPase domain-containing protein)
- DDB_G0285113 (hypothetical protein)
- rabJ (Rab GTPase)

Genes annotated directly: located in, IEA (6):
DDB_G0268686, DDB_G0295483, DDB_G0293570, DDB_G0270062, DDB_G0279033, DDB_G0292694

Further genes annotated to more specific terms (22):
- vamp7A (longin domain-containing protein)
- vps60 (SNF7 family protein)
- vps2A (SNF7 family protein)
- vta1 (hypothetical protein)
- DDB_G0288589 (hypothetical protein)
- vps2B (SNF7 family protein)
- pip5k3 (1-phosphatidylinositol-3-phosphate 5-kinase)
- tsg101 (tumor susceptibility gene 101 protein)
- vps28 (vacuolar protein sorting 28 family protein)
- DDB_G0286707 (colon cancer-associated Mic1-like domain-containing protein)
- vps32 (SNF7 family protein)
- acaA (adenylate cyclase)
- rpkA (G-protein-coupled receptor family protein)
- vamp7B (longin domain-containing protein)
- wdr91 (WD40 repeat-containing protein)
- vps24 (SNF7 family protein)
- litaf (hypothetical protein)
- vps37 (Modifier of rudimentary family protein)
- cpnA (copine A)
- vps36 (vacuolar protein sorting 36)
- yipf1 (Yip1 domain-containing protein)
- vps20 (SNF7 family protein)
